GO0016798 hydrolase activity acting on glycosyl bonds
Homo sapiens, miEAA, miRWalk GO mature

microRNAs (5):
hsa-miR-744-5p, hsa-miR-26b-5p, hsa-miR-124-3p, hsa-miR-335-5p, hsa-let-7a-5p
